Organism: Drosophila melanogaster
Source: FlyBase phenotype annotations (phenotypic class, or the anatomical structure affected)

Genes whose perturbation gives this phenotype (54):
- Fmr1 (Fragile X messenger ribonucleoprotein 1): Fmr1<Δ50M> PMID:18280750; Fmr1<Δ50M> (somatic clone, increased number) PMID:15498496
- HDAC6 (Histone deacetylase 6): HDAC6<KO> PMID:24981865
- syd (sunday driver): syd<unspecified> PMID:16378756
- hiw (highwire): hiw<unspecified> PMID:11473321
- TBPH (TAR DNA-binding protein-43 homolog): TBPH<Δ23> (third instar larval stage) PMID:28625517
- Pect (Phosphoethanolamine cytidylyltransferase): Pect<omb593> (adult stage, progressive, somatic clone) PMID:30737130
- CG8176 (uncharacterized protein): Sgip1<KO-WS> (larval stage) PMID:39332416
- iPLA2-VIA (calcium-independent phospholipase A2 VIA): iPLA2-VIA<null> (third instar larval stage) PMID:31548400; iPLA2-VIA<Δ174> (adult stage, progressive) PMID:29909971
- Dab (Disabled): Dab<EC1> PMID:21606364
- Vha100-1 (Vacuolar H[+] ATPase 100kD subunit 1): Vha100-1<1> (somatic clone) PMID:15907473
- Syn (Synapsin): Syn<97> PMID:25100589
- tweek (tweek): tweek<1> (somatic clone) PMID:19640479
- t (tan): t<1> PMID:24550312; t<1> PMID:12486147
- e (ebony): e<1> PMID:24550312; e<1> PMID:12486147
- Syp (Syncrip): Syp<e00286> (third instar larval stage) PMID:25171887
- fusl (fuseless): fusl<1> PMID:18385325
- Nrx-1 (Neurexin 1): Nrx-1<Δ83> PMID:19379781
- Liprin-alpha (Liprin-alpha): Liprin-α<F3ex15> PMID:24948803; Liprin-α<R60> PMID:24948803
- Pldn (Pallidin): Pldn<Δ1> (wandering third instar larval stage, conditional) PMID:28317021
- Dysb (Dysbindin): Dysb<e01028> (wandering third instar larval stage, conditional) PMID:28317021
- wrd (well-rounded): wrd<104> PMID:24948803
- Synj (Synaptojanin): Synj<RQ> (third instar larval stage, nutrition conditional) PMID:28331029; Synj<1> (somatic clone) PMID:14622578; Synj<2> (somatic clone) PMID:14622578
- CASK (CASK): CASK<X-307> PMID:19379781
- brp (bruchpilot): brp<1.3> PMID:20980589; brp<nude> PMID:20980589; brp<5.45> PMID:20980589
- stnB (stoned B): stnB<15> PMID:10407025; stnB<14> PMID:10407025; stnB<3> PMID:10407025; 1 more
- EndoA (Endophilin A): EndoA<EP927> PMID:11955450; EndoA<EP927>
- stnA (stoned A): stnA<12> PMID:10407025; stnA<3> PMID:10407025; stnA<14> PMID:10407025; 1 more
- nSyb (neuronal Synaptobrevin): nSyb<unspecified> (somatic clone) PMID:15907473; nSyb<ΔF33-8> (somatic clone) PMID:25811491
- Rab5 (Rab5): Rab5<k08232> PMID:12743108
- GluRIIA (Glutamate receptor IIA): GluRIIA<AD9> PMID:9427247; GluRIIA<SP16> PMID:9427247
- Rbp (RIM-binding protein): Rbp<STOP1> PMID:22174254
- Tak1 (TGF-beta activated kinase 1): Tak1<179> PMID:30344041; Tak1<2> PMID:30344041
- cac (cacophony): cac<J> PMID:25811491; cac<F> (somatic clone) PMID:25811491
- shi (shibire): shi<1> PMID:14627659; shi<1> (heat sensitive) PMID:12876219; shi<1> (heat sensitive) PMID:10966613; 3 more
- stmA (stambha A): stmA<1> PMID:16510714
- CDase (Ceramidase): CDase<slab-1> PMID:15356190
- Ube3a (Ubiquitin protein ligase E3A): Ube3a<35> (third instar larval stage) PMID:27232889
- foxo (forkhead box, sub-group O): foxo<21> PMID:22312004
- CkIIalpha (casein kinase IIalpha): CkIIα<LL05896> PMID:24395637
- Lectin-galC1 (Galactose-specific C-type lectin): Lectin-galC1<fs> (decreased number, wandering third instar larval stage) PMID:33973638
- Hdc (Histidine decarboxylase): Hdc<JK910> PMID:24550312
- mth (methuselah): mth<1> PMID:12367510
- nonC (no-on-and-no-off transient C): nonC<1> PMID:20826458; nonC<MC45> PMID:20826458
- DAAM (Dishevelled Associated Activator of Morphogenesis): DAAM<Ex68> (larval stage) PMID:29487108
- unc-13 (unc-13): unc-13<unspecified> PMID:11516399
- mGluR (metabotropic Glutamate Receptor): mGluR<112b> PMID:18280750
- scrib (scribble): scrib<673> (larval stage) PMID:12151526
- Pink1 (PTEN-induced putative kinase 1): Pink1<B9> PMID:20049710
- lap (like-AP180): lap<1> PMID:12451127; lap<1> PMID:9883738
- Mon1 (Monensin sensitivity 1): Mon1<Δ181> (third instar larval stage) PMID:26290519
- milt (milton): milt<186> PMID:12495622
- VGlut (Vesicular glutamate transporter): VGlut1<1> PMID:16387635
- comt (comatose): comt<1> (heat sensitive) PMID:9852561; comt<6> (heat sensitive) PMID:9852561; comt<4> (heat sensitive) PMID:9852561
- Cadps (Calcium-dependent secretion activator): Cadps<BJ> PMID:11516399

Phenotype: synaptic vesicle
